# tRNA pseudouridine(55) synthase activity

Organism: Xenopus laevis
Source: Gene Ontology annotations
Aspect: molecular function
Evidence codes: IEA electronic annotation

Catalysis of the reaction: uridine(55) in tRNA = pseudouridine(55) in tRNA.

Genes annotated directly (1):
- pus10.S (pseudouridine synthase 10 S homeolog): enables, IEA

Identifier: GO:0160148
Parent terms: is a tRNA pseudouridine synthase activity
